Organism: Homo sapiens
Source: DrugCentral

Targets (8):
- DRD2 (dopamine receptor D2): pKi 9.17; gpcr
- DRD3 (dopamine receptor D3): pKi 9.372; gpcr
- DRD4 (dopamine receptor D4): pKi 9.398; gpcr
- HRH1 (histamine receptor H1): pKi 9.72; gpcr
- HTR2C (5-hydroxytryptamine receptor 2C): pKi 9.24; gpcr
- HTR6 (5-hydroxytryptamine receptor 6): pKi 8.665; gpcr
- KCNK9 (potassium two pore domain channel subfamily K member 9): pIC50 4.13; ion channel
- TAAR1 (trace amine associated receptor 1): pKi 6.307; gpcr

Compound: clorotepine
